Organism: Canis lupus familiaris
Source: Gene Ontology annotations
Aspect: molecular function
Evidence codes: IBA biological aspect of ancestor; IEA electronic annotation

Genes annotated directly (4):
- INSC: enables, IBA; IEA
- CEP57 (centrosomal protein 57): enables, IBA
- ANK1 (ankyrin 1): enables, IBA; IEA
- BICD1: enables, IEA; IBA

Genes annotated directly: enables, IEA (9):
GAS2L1, GAS2L2, BICD2, BAIAP2, MICALL1, GAS2L3, MARK4, ADD2, GAS2

Further genes annotated to more specific terms (7):
A0A8I3NQY1, A0A8I3S0P8, ACTR1A, ACTR1B, HIP1, HIP1R, PALM

GO term: cytoskeletal adaptor activity
The binding activity of a protein that brings together a cytoskeletal protein (either a microtubule or actin filament, spindle pole body, or protein directly bound to them) and one or more other molecules, permitting them to function in a coordinated way.
Identifier: GO:0008093
Parent terms: is a protein-macromolecule adaptor activity
Child terms with annotated genes: cytoskeletal protein-membrane anchor activity (7)
